# Mitochondrial transcription initiation

Organism: Rattus norvegicus
Source: Reactome, Enrichment Map gene sets
Note: members projected from human orthologs

Genes (3):
- Tfb2m (transcription factor B2, mitochondrial)
- Polrmt (RNA polymerase mitochondrial)
- Tfam (transcription factor A, mitochondrial)

Identifier: 10184523
